# {medulloblastoma}

Organism: Homo sapiens
Source: Harmonizome dataset OMIM Gene-Disease Associations
Set type: phenotype
Association: gene-phenotype associations by literature evidence for phenotype-causing gene mutations
Measurement: association by literature curation

A malignant neoplasm that may be classified either as a glioma or as a primitive neuroectodermal tumor of childhood (see NEUROECTODERMAL TUMOR, PRIMITIVE). The tumor occurs most frequently in the first decade of life with the most typical location being the cerebellar vermis. Histologic features include a high degree of cellularity, frequent mitotic figures, and a tendency for the cells to organize into sheets or form rosettes. Medulloblastoma have a high propensity to spread throughout the craniospinal intradural axis. (From DeVita et al., Cancer: Principles and Practice of Oncology, 5th ed, pp2060-1). A malignant, invasive embryonal neoplasm arising from the cerebellum. It occurs predominantly in children and has the tendency to metastasize via the cerebrospinal fluid pathways. Signs and symptoms include truncal ataxia, disturbed gait, lethargy, headache, and vomiting. There are four histologic variants: classic medulloblastoma, desmoplastic medulloblastoma, large cell medulloblastoma, and medulloblastoma with extensive nodularity and advanced neuronal differentiation. (from NCI Thesuarus) (Experimental Factor Ontology, EFO_0002939)

Genes (1):
- BRCA2 (BRCA2 DNA repair associated)

Link: http://www.omim.org/entry/155255
